Transcription factor: ZNF628 (zinc finger protein 628)
Species: Homo sapiens
Database: ChEA3 tissue library, upper GI
Content: genes co-expressed with the factor in samples of this tissue

Co-expressed genes (300):
TPT1P11, NODAL, RP11-641C17.4, RP11-546B8.3, PTMAP6, AMY1C, RPS6P21, PECAM1, BCLAF1P1, SCT, RPL7AP73, RPL15P20, RP11-311P8.2, DGCR5, RP11-608O8.2, OR7E148P, NPM1P37, PRSS45P, RPL34P34, RP11-963H4.2, RP1-290I10.2, RPL7L1P3, SNRPEP4, RP11-433P17.1, SDHAF4,
RP11-3D23.1, MBD6, H2BC20P, RPL7AP33, FTH1P4, NPY6RP, RP11-6K23.1, SLC25A25, RPL35AP19, TREX2, OR7E126P, RAC1P2, RP11-252I14.2, RFC4, RPL21P4, CTB-50E14.5, SLF1, RP4-765C7.2, PPP3R1, ZNF567, CHAF1A, ZSCAN12P1, SCARA3, POLA1, NFATC2IP,
CTD-2311A18.1, AURKA, CD82, KIF2C, PAQR4, BNIP3P5, DNA2, CLSPN, COX6A1P2, RNF175, DEF6, VN1R1, AC007279.2, ANKRD13B, PYGO2, ARMC7, KIF22, RP11-561N12.1, RP13-565O16.2, ZCCHC8, TRAF2, RP11-548K12.6, RP1-144C9.2, UBL5P2, EBNA1BP2,
INSYN2B, MGME1, IQCB2P, RGSL1, RIMBP3, GTF3C5, RPS6P20, H2BC9, NRADDP, TACC3, RP11-166B14.1, FANCB, AUNIP, ZNF311, GRIPAP1, CDCA7, TREX1, CBX3, KBTBD2, RAD54L, AC241585.1, SDF4, CNMD, AMD1P1, FOXRED2,
SUV39H1, FBXO34, ADAMTS14, DNAJC22, CDH24, MAD2L1, RP11-383G10.3, RPS17P5, RIMBP3B, MND1, TEF, NAP1L1P1, UBL4A, EXO1, SPAG5, NUP188, POM121, ZSCAN21, NKX3-2, MLF2, HNRNPA1P36, CDH3, ZNHIT2, DSCR8, TUBA1B,
CYB5B, CKAP2, SOCS7, LYSMD3, DPY19L2P1, SLC25A43, PCED1A, RP11-244E17.1, SNRPB, NIP7, ATXN2L, NCAPH2, RP11-1035H13.3, RP11-423E7.1, OR7E46P, MTMR9LP, TIMELESS, SACK1D, RP11-78H18.2, TEX261, ADNP, H2AZ2, CDC6, CHEK2P2, RP11-302I18.1,
LMNB2, COPS8, QSOX2, MDH1, RABL6, MTCO3P19, NARS1, LRIF1, HDGF, KIF23, GPC1, LMNA, CCDC9, RAG1, BIRC5, RPL22P18, DEPDC1, STK17A, RYKP1, FCHSD2, SPTLC1, CAPRIN2, CBY2, BLM, CKAP5,
TSSK6, NOP2, PARP1, STX16, FASTKD2, RAD21, KIF4A, PFN1, C1orf174, OGFOD1, TP53TG5, COPS6, EAF2, PRAG1, NCOA6, RCC1L, ZNF687, PUF60, PSME2, TRIM47, SMPD4, PKMYT1, LDHB, ADCK5, KCNK5,
MAP3K10, CTD-2568A17.1, SLC22A7, FAM199X, FAM53A, TIMM17A, ZNF804B, ZNF622, RFWD3, EXOC6B, VPS16, NCAPD3, HNRNPAB, TMEM203, MCM7, RNF40, RPS4XP11, NKPD1, TCTA, RPL5P25, PPAN-P2RY11, ZMPSTE24, PSME3, MTCL2, RP11-271C24.3,
UGT1A3, AP1S1, CDCA2, KRT8P41, BRMS1, HSFX1, SPINDOC, TSSK5P, NOC2L, CHTF8, HACD2, EBP, RNF20, MTSS2, LMNB1, TK1, RPL7P33, MYBL2, SAPCD2, FASN, UCK1, TPD52L2, ZRSR2P1, AC105052.1, RP11-706O15.8,
AMOTL2, CBX8, ILF3, EIF4G1, GPR158, RP11-262H14.5, CDCA8, CDC25B, EYA2, BOP1, HROB, CPSF4, PES1, CTBP1, RP11-274B21.4, POLQ, TEKTIP1, CMC2, HLA-K, CCAR2, CCDC71, SRMP2, LVRN, C18orf54, DARS2,
TIGD3, CHAF1B, OAS3, RANGAP1, FUBP3, VAC14, CFP, TTF2, AC013429.4, ALG1L6P, UBC, NEDD1, TADA2A, H1-0, GJA3, USP5, BUB1, FTLP2, VAX2, G6PD, PLOD1, NECAB2, CDC20, SURF4, C4orf51
